Organism: Mus musculus
Source: singleCellBase
Tissue: Muscle

Markers, PMID 32160558 (1):
- Ccl6 (C-C motif chemokine ligand 6)

Cell type: Pro-inflammatory maccrophages, Muscle
Papers: Single-Cell Analysis of the Muscle Stem Cell Hierarchy Identifies Heterotypic Communication Signals Involved in Skeletal Muscle Regeneration
